Organism: Mus musculus
Source: miEAA, miRTarBase mature

microRNAs (4):
- mmu-miR-206-3p
- mmu-let-7b-5p
- mmu-miR-1a-3p
- mmu-miR-297a-5p

microRNA set: Map4k3
